microRNA set: autophagy of nucleus (GO:0044804)
Species: Mus musculus
Database: miEAA, GO Annotations indirect mature

microRNAs (5):
- mmu-miR-149-5p
- mmu-miR-214-3p
- mmu-miR-3105-5p
- mmu-miR-335-3p
- mmu-miR-425-5p
